Transcription factor: ZNF443 (zinc finger protein 443)
Species: Homo sapiens
Database: ChEA3 tissue library, heart
Content: genes co-expressed with the factor in samples of this tissue

Co-expressed genes (300):
ZNF627, ETNK1, NUDT21, ZSCAN12, SMARCAD1, ZNF214, ZNF823, DCLRE1A, ZNF678, CTD-2561J22.2, USP1, TMPO, ZNF681, DNA2, ZFP62, ZIK1, MIS18BP1, FANCB, ZNF836, CCDC138, THAP12, ZNF614, LRP6, SMAD5, MIB1,
ZNF180, ZGRF1, ELMOD2, RAD54B, MIER3, FIGNL1, ZNF107, RFX3, ZNF644, HAUS6, KLHL23, ZNF138, VMA21, WDR35, NDC1, ZNF28, AASDH, FANCL, ZNF749, ZNF737, ZNF551, CEP162, TOPBP1, ZMYM1, ZNF92,
EIF4B, ARL5B, ZBTB33, ETAA1, DEK, MEX3C, PLK4, ZNF146, RNF138, XPO1, ZMYM4, KIAA1586, MATR3, XRCC5, RP11-313J2.1, C4orf46, ZNF254, LRRC40, CDC7, NUP205, ZW10, ZNF501, ZBTB6, BRIP1, TRIM36,
ZNF33B, SF3B1, TMSB15A, TOP2B, U2SURP, PANK3, CCNT2, ZNF300, RP11-255H23.2, ZNF43, ZNF286A, TIA1, CCDC15, PMS1, ZNF616, N4BP2, ZNF518B, SCML2, ZNF12, HNRNPR, PDIK1L, TTK, PURG, RLF, ZFP37,
NRIP1, ASPM, SIKE1, ZNF84, TFAM, MSH2, CENPK, ESCO1, BNIP3P17, E2F5, MAPK8, MSANTD3-TMEFF1, ZNF195, ARL6, CCDC14, INTS2, MANEA, SELENOI, BAG4, MIS12, CPSF6, GEN1, KIF20B, CASD1, DCC,
HELLS, RBM12, ATF2, MBTD1, ZNF14, ESCO2, ZNF594, ZBTB34, NUP155, ANGEL2, ZNF184, FAM169A, TXNDC16, ADGRL2, MSH6, SUV39H2, RMI1, DHX9, ZNF260, RBM27, UBTD2, SP4, NUP35, TOP2A, FUBP1,
WDCP, SAXO6, RNGTT, NUP58, SACM1L, CMTR2, TAF1B, KIF14, PPP4R3A, TRMT11, ZNF124, FBXO5, ZNF33A, ZNF606, RBBP8, PALS2, REST, SKIL, QSER1, IFT88, ZNF732, ZNF480, ITGB3BP, NUP160, NCAPG,
ZNF510, ZFP82, EXOC5, LGR4, RP11-382A20.3, ALG6, ZNF35, THOC1, SLC5A3, DEPDC1, FAM111B, ZNF850, MTF2, NBN, CGGBP1, ZNF625, HAUS1, TPP2, MPHOSPH9, ZNF730, CENPE, PRPF39, SASS6, ZNF416, UTP20,
BORA, ABHD17B, CCDC77, KIF15, CDC23, DBF4, ZNF432, RBBP4, ZNF525, LIFR, LDAH, APAF1, ZNF420, LRRCC1, LRPPRC, ARID2, MAGI3, ACTL6A, FZD3, ASTE1, CCDC88A, GXYLT1, PDS5B, TADA1, MMP16,
ZFYVE9, PPAT, ARHGAP12, SRBD1, RBAK, PYGO1, CD2AP, WDR75, PALS1, CENPC, WDR48, DESI2, ICE2, LIN54, SLF1, ZSCAN9, TMTC3, VPS54, YOD1, ERI2, TIGD4, NEDD1, ICE1, WDR76, RANBP2,
KIAA1143, ADGRV1, H2AC7, METTL18, CTNNB1, ECT2, RALGPS2, EML4, ZNF329, RBL1, POLR2B, SOCS4, TAF5, RTKN2, LSM11, KIF18A, IREB2, FAT3, PIK3R4, ZNF776, RCBTB1, SLC30A6, CKAP5, DENND11, GMPS,
GSTCD, PGBD1, ZBTB24, ZNF780A, CLCN5, RAD21, JADE3, TP53BP1, PCGF6, SEPTIN14, ATL2, TGFBR1, SMAD2, ZNF700, TPR, AGPS, TCF12, DYNC2H1, ZNF613, ZFP2, SEPTIN10, EPC2, KBTBD7, CDK1, RADX
